Mitochondrial protein degradation
Homo sapiens, Harmonizome dataset Reactome Pathways 2024

Link: https://reactome.org/PathwayBrowser/#/R-HSA-9837999
Set type: pathway
Association: protein-pathway associations from curated pathways
Measurement: association by literature curation

Genes (90):
- ACAD8 (acyl-CoA dehydrogenase family member 8)
- ACADSB (acyl-CoA dehydrogenase short/branched chain)
- ACAT1 (acetyl-CoA acetyltransferase 1)
- ACO2 (aconitase 2)
- ACOT2 (acyl-CoA thioesterase 2)
- AFG3L2 (AFG3 like matrix AAA peptidase subunit 2)
- ALAS1 (5'-aminolevulinate synthase 1)
- ALDH18A1 (aldehyde dehydrogenase 18 family member A1)
- ALDH1B1 (aldehyde dehydrogenase 1 family member B1)
- ALDH2 (aldehyde dehydrogenase 2 family member)
- APP (amyloid beta precursor protein)
- ARG2 (arginase 2)
- ATP5F1A (ATP synthase F1 subunit alpha)
- ATP5F1B (ATP synthase F1 subunit beta)
- ATP5F1C (ATP synthase F1 subunit gamma)
- ATP5MG (ATP synthase membrane subunit g)
- ATP5PD (ATP synthase peripheral stalk subunit d)
- ATP5PF (ATP synthase peripheral stalk subunit F6)
- ATP5PO (ATP synthase peripheral stalk subunit OSCP)
- BDH1 (3-hydroxybutyrate dehydrogenase 1)
- CHCHD2 (coiled-coil-helix-coiled-coil-helix domain containing 2)
- CLPP (caseinolytic mitochondrial matrix peptidase proteolytic subunit)
- CLPX (caseinolytic mitochondrial matrix peptidase chaperone subunit X)
- COX4I1 (cytochrome c oxidase subunit 4I1)
- COX5A (cytochrome c oxidase subunit 5A)
- COX5B (cytochrome c oxidase subunit 5B)
- CS (citrate synthase)
- DBT (dihydrolipoamide branched chain transacylase E2)
- DLD (dihydrolipoamide dehydrogenase)
- ECH1 (enoyl-CoA hydratase 1)
- ECI1 (enoyl-CoA delta isomerase 1)
- FECH (ferrochelatase)
- FH (fumarate hydratase)
- GLUD1 (glutamate dehydrogenase 1)
- HADH (hydroxyacyl-CoA dehydrogenase)
- HMGCS2 (3-hydroxy-3-methylglutaryl-CoA synthase 2)
- HSD17B10 (hydroxysteroid 17-beta dehydrogenase 10)
- HSPA9 (heat shock protein family A (Hsp70) member 9)
- HSPD1 (heat shock protein family D (Hsp60) member 1)
- HTRA2 (HtrA serine peptidase 2)
- IARS2 (isoleucyl-tRNA synthetase 2, mitochondrial)
- IDH2 (isocitrate dehydrogenase (NADP(+)) 2)
- IDH3A (isocitrate dehydrogenase (NAD(+)) 3 catalytic subunit alpha)
- LONP1 (lon peptidase 1, mitochondrial)
- MDH2 (malate dehydrogenase 2)
- ME2 (malic enzyme 2)
- MICU2 (mitochondrial calcium uptake 2)
- MRPL12 (mitochondrial ribosomal protein L12)
- MRPL32 (mitochondrial ribosomal protein L32)
- MRPS10 (mitochondrial ribosomal protein S10)
- MRPS2 (mitochondrial ribosomal protein S2)
- NADK2 (NAD kinase 2, mitochondrial)
- NDUFA13 (NADH:ubiquinone oxidoreductase subunit A13)
- NDUFA2 (NADH:ubiquinone oxidoreductase subunit A2)
- NDUFB6 (NADH:ubiquinone oxidoreductase subunit B6)
- NDUFS1 (NADH:ubiquinone oxidoreductase core subunit S1)
- NDUFS3 (NADH:ubiquinone oxidoreductase core subunit S3)
- NDUFV1 (NADH:ubiquinone oxidoreductase core subunit V1)
- NDUFV3 (NADH:ubiquinone oxidoreductase subunit V3)
- OGDH (oxoglutarate dehydrogenase)
- OMA1 (OMA1 zinc metallopeptidase)
- OPA1 (OPA1 mitochondrial dynamin like GTPase)
- OXCT1 (3-oxoacid CoA-transferase 1)
- OXSM (3-oxoacyl-ACP synthase, mitochondrial)
- PCCB (propionyl-CoA carboxylase subunit beta)
- PDHA1 (pyruvate dehydrogenase E1 subunit alpha 1)
- PDHB (pyruvate dehydrogenase E1 subunit beta)
- PDK1 (pyruvate dehydrogenase kinase 1)
- PMPCA (peptidase, mitochondrial processing subunit alpha)
- PRELID1 (PRELI domain containing 1)
- PRKACA (protein kinase cAMP-activated catalytic subunit alpha)
- SHMT2 (serine hydroxymethyltransferase 2)
- SLC25A5 (solute carrier family 25 member 5)
- SLC25A6 (solute carrier family 25 member 6)
- SMDT1 (single-pass membrane protein with aspartate rich tail 1)
- SPG7 (SPG7 matrix AAA peptidase subunit, paraplegin)
- SSBP1 (single stranded DNA binding protein 1)
- STAR (steroidogenic acute regulatory protein)
- STARD7 (StAR related lipid transfer domain containing 7)
- SUCLG2 (succinate-CoA ligase GDP-forming subunit beta)
- TFAM (transcription factor A, mitochondrial)
- TIMM10 (translocase of inner mitochondrial membrane 10)
- TIMM17A (translocase of inner mitochondrial membrane 17A)
- TIMM22 (translocase of inner mitochondrial membrane 22)
- TIMM9 (translocase of inner mitochondrial membrane 9)
- TRIAP1 (TP53 regulated inhibitor of apoptosis 1)
- TWNK (twinkle mtDNA helicase)
- UQCRC2 (ubiquinol-cytochrome c reductase core protein 2)
- UQCRQ (ubiquinol-cytochrome c reductase complex III subunit VII)
- YME1L1 (YME1 like 1 ATPase)
